lung (part 1 of 2)
Homo sapiens, Harmonizome dataset TISSUES Text-mining Tissue Protein Expression Evidence Scores

One of the usually paired compound saccular thoracic organs that constitute the basic respiratory organ of air-breathing vertebrates. (BRENDA Tissue and Enzyme Source Ontology, BTO_0000763)

Set type: tissue
Association: protein-tissue associations from automated text-mining of biomedical literature
Measurement: association by text-mining

Genes (5711):
CFTR, ALB, TNF, TP53, EGFR, MPO, SFTPC, SCGB1A1, CD4, TGFB1, ELANE, IL1B, SOD2, MUC5B, SFTPD, SFTPB, HRAS, CXCL8, NRAS, NKX2-1, KRAS, ICAM1, ACE, IL6, MMP9,
CAT, FN1, SMUG1, AKT1, CASP3, CD79A, MMP2, CSF2, KNG1, CCL2, ALK, TLR4, MUC2, GPX1, TAC1, EML4, CYP1A1, MUC1, GPX4, CDH1, ERBB2, GPX5, PTGS2, ENO2, EDN1,
GSTA1, DECR1, HMOX1, GSTA4, GSTA3, GSTA2, JUN, CDKN2A, CXCL10, VEGFA, TSPO, PROS2P, ITGAM, NOS3, CCL11, PCNA, GRP, CALCA, TLR2, BAX, CCL3, IL4, IL2, IL10, IL5,
IL13, KRT7, TIMP1, STAT6, AQP5, ALPP, CCND1, MMP12, NAPSA, RNASE3, ALPG, ALPL, MME, FLNC, STAT3, PLG, FHIT, CRP, SERPINA1, FGF7, NFKBIA, PLA2G1B, CD34, CXCL1, LYZ,
INS, CD44, TSLP, PTGDS, MTOR, HMGB1, ABCA3, SLPI, VCAM1, CYP2B6, C5AR1, SRC, PLAU, IL1A, F3, ANXA5, SMAD2, NPR1, GUCY2C, PARP1, CAV1, GLB1, ELN, RASSF1, VIP,
MET, SFTPA1, PRTN3, KRT20, CLCA1, CDKN1A, FGF10, CHGA, ADA, SELP, EDNRA, GSR, MMP1, MSLN, DNAH8, NPS, BPIFA1, TLR3, IFNA1, PCLAF, CCL17, BIRC5, LOX, CYP2E1, HIF1A,
CCR3, NR3C1, HBA2, GSTP1, PDE4A, GSTM1, FOXP3, NOS2, AGER, MYD88, DNTT, SERPINE1, SMAD3, CD68, TF, THBD, CCN2, TIMP2, CXCR2, B4GALT5, IGF1, KRT5, SELE, NPPA, SFTPA2,
SERPINC1, CYP1B1, CASP8, CCL13, TERT, CXCL2, CD86, CCL5, PPARG, PTEN, STAT1, HSPA4, CMA1, PPIG, ACTG1, SST, LTF, TNFSF10, FLCN, SOD3, FGF2, SYP, ACTB, ESR1, MUC4,
CDK4, EPX, CASP9, F2, HBA1, TNFRSF1A, FASLG, MMP7, SCNN1A, CYP2A13, ADRB2, HBE1, ERCC1, FLT1, AFP, CTSG, TOP1, AHR, POMC, CYP2A6, CDAN1, TXN, BCL2L1, PLAT, ABCB1,
ACP3, FOXJ1, CYP1A2, HPRT1, ABCC3, FGF1, MDM2, STK11, H2AX, TFF3, CXCL5, NFE2L2, RIGI, CXCR3, MAPK8, IL17A, PTHLH, VWF, PTGER4, ACE2, HRH1, CALM2, PCSK9, CALM3, CALM1,
RETNLB, FTL, FTH1, CCR2, ADM, CTSB, OGG1, F8, CXCL12, CDX2, PIK3CA, NQO1, CALB2, CXCL9, GAPDH, ATP2C1, TGFB2, ATM, FOS, ALOX5, NCAM1, F2RL1, RELA, ADCY2, PDPN,
TNC, NOTCH1, AREG, RARS1, SCGB3A2, GATA3, CYP2F1, MLX, GOT2, MAPK14, KRT19, TSC2, ERBB3, PDGFB, CDK2, POR, TG, SELL, SCNN1G, AQP1, FBXO17, TYMS, WT1, TLR9, TJP1,
RAC1, SARS1, CSN1S1, CCR5, TACR2, TACR1, RNASEH2A, ANXA1, RAC3, BCL2, TGFBR2, CTSS, HPGD, HDAC9, TLR5, HPGDS, GUSB, RB1, EPHX1, OCLN, PDE5A, ITGAE, G6PD, TBXAS1, GOT1,
MMP8, SHH, DNMT3B, DCXR, MYCL, SPP1, HLA-B, GCLC, MAPK3, ROS1, PGR, FOXM1, HLA-C, FOXA2, CARD17P, ZHX2, ITGAL, SEBOX, KDR, PGF, FOXF1, RARB, CCL24, TGFBR1, CCNB1,
GGT1, MMP14, HSP90AA1, CRYZ, CREB1, HDAC2, CCL20, TNFRSF1B, KRT18, PTAFR, CCL22, EGR1, MUC6, ASCL1, PRDX6, MUC3A, ODC1, UGT1A10, P2RY2, UGT1A9, IRF3, MBTPS1, TBX21, UGT1A7, CDH5,
TRPV1, CD40, IGF1R, UGT1A4, HNRNPA2B1, CDH2, DEFB4A, S100A8, CD80, ABCC1, UGT1A5, MVP, S100A9, UGT1A8, CAMP, IGFBP3, IL1RN, PRF1, BMPR2, PI3, KRT14, EIF2AK3, UGT1A1, ITGA4, COL18A1,
SMAD7, RET, VEGFC, ITGA2, MIF, CXCR4, PDGFRA, CCR7, SMAD4, DUS2, LPCAT3, TFF2, ARG1, TLR7, IL2RA, CNGA2, SCNN1B, MX1, IGF2, CTSD, UGT1A3, PRDX1, NELFCD, FGFR2, BMP4,
CLCA2, GSTM2, MRC1, FUT4, LGALS7, LAP3, GZMB, CYP4B1, KEAP1, PTGIR, NLRP3, ABCG2, CLDN7, NOS1, CADM1, GSTT4, CABIN1, KRT8, MYLK, MMP3, LGALS3, GSTT1, ADAM33, HPR, TFPI,
TGFB3, PROM1, CD69, MEFV, THY1, PLA2G2A, PRDX5, HBEGF, SERPINB1, H3-3B, H3-3A, B2M, NGF, CHKA, GJA1, HGF, H3-7, ERBB4, CYSLTR2, HP, PTGS1, CEACAM6, PLA2G10, CLCA4, COL1A2,
FGFR1, CHRNA4, CD40LG, DHFR, CYP3A4, LTB4R, B3GAT1, IDO1, CYB5A, MGAM, DUOX1, HMGA2, EPCAM, DNMT1, EZR, GSS, CXCL14, PDGFRB, ZEB1, IL18, PXN, CCL7, KIF5B, HPSE, CLDN1,
AOC3, TEF, MYC, CXCL11, LBR, ANXA2, CCL26, SLC35A2, CIMIP1, CHIA, TMTC1, XRCC1, ANGPT2, HOXA5, COX5A, FMO2, ANGPT1, BPI, IFNB1, RDH11, HSPD1, EDN3, SMPD1, DCN, MGMT,
TFRC, CHEK1, CTNND1, ADAM17, ESAM, CXCR1, BCHE, SERPINH1, MUC7, S100A4, DEFB1, DMBT1, SOX2, XPA, PTPN11, DDIT3, LEP, RRM1, LGALS1, CDK1, CCL4, CCL18, REN, SCGB3A1, HLA-A,
PRKDC, SPDEF, XIAP, FOSL1, PTH, MIR21, CD19, PLA2G4A, AVP, SOCS3, EDNRB, FPR2, CYP20A1, CDH13, JAK2, KLK3, IL9, TIMP3, MMD, BCL2L11, CTLA4, HPS1, FOXA1, DDR2, TBXA2R,
PTGES, SLC2A1, PTGDR2, PHF13, APP, CTSL, A1BG, MKI67, GATA6, HDC, CHRNA3, CTSC, EPHX2, PPP2R1B, COL1A1, IL1R1, CALR, TSC1, KLK1, KAT5, HDAC1, PIGR, CCR1, DUOX2, ENO1,
CDKN1B, CNGA4, LPO, CLDN18, SULT1A1, IKBKB, FGF9, NOX4, NPY, DDX21, CP, PTPA, LBP, AKR1C3, MLH1, SIRT1, IFNA2, TRPV4, CSN2, EPHA2, CCL8, THBS1, GRPR, AQP3, MSH2,
SP1, TREM1, SLC34A2, ADH5, CD276, HNF4A, PTPRD, C19orf48P, BECN1, ACHE, F7, CYCS, SERPINA4, S100A6, ECE1, IL32, ESR2, PROS1, CTNNB1, HYAL2, TMEM54, PGRMC1, DNAI7, DAPK1, NT5E,
SLC44A2, CD5, LCN2, ERCC2, TYRO3, CDC42, TAGLN, GGT2P, F2R, PKM, CR1, CLDN4, SEMA3B, PIK3C2A, HOXB5, IVL, PLAAT4, MARCKS, VCAN, CAV2, AQP4, WWOX, CCR6, CTH, IFNL1,
MMP13, RPS6KB1, CD82, TFF1, CRLF2, VEGFD, ITGB2, CDK6, TTR, RNASE2, MPIG6B, GCLM, MIR17, NOD1, IRAK3, APOE, DPP4, GADD45A, CHRNA5, OSM, ROCK1, RBM5, MDK, ACVRL1, KCNN4,
TYMP, SPRY1, PTGIS, CDON, SPHK1, ROCK1P1, ATG5, BIRC3, BRS3, MAP2K1, FBN1, ANO1, PTPN12, WNT7B, CA9, LAMP1, CSF3, AKR1B10, KLKB1, HSF1, NOD2, KLF4, CCL21, GPR162, MECP2,
FBLN5, BDKRB1, RETN, ARPP21, XPC, SCARB1, ITGB4, HSD11B2, TRPA1, ADAM8, PDZK1IP1, TLR1, AGR2, SCARB2, LTA4H, CD46, MCM8, NR1I2, OPTN, CTRL, BGN, GSN, PPBP, ACO2, ORMDL3,
GCG, GSTM3, BRCA1, EDA, PTCH1, FTSJ1, GAST, NPPC, MMP10, IFNAR1, SYK, RUNX3, AOC2, AKR1B1, GLE1, REL, LTBP4, PTPRC, LAMB2, GPX2, IFNG, LCK, GNRH1, XDH, HNRNPC,
CD55, PRSS8, SKP2, KRT75, CYP2S1, CTTN, TIPARP, DAP, CLNK, CD36, B3GAT2, RDX, FASN, SPRR1B, ZMYND10, CD177, LY96, TGM2, BSG, LARS1, C3, INMT, RBP1, MSN, NEUROD1,
NTS, MB, MUC16, BMI1, SRSF1, AR, SULT1A4, TMPRSS11D, TRAF6, SRL, CTSH, HHIP, GART, CD59, DDR1, ANO2, MEN1, ITGB6, ZNF135, KLF2, PPARA, HAND1, CD9, CHRM3, HNMT,
UGT2A1, LPCAT1, CELA3B, IL22, IL3, DNM2, MLANA, EIF4E, EWSR1, APOA1, EIF4EBP1, PIDD1, GPX3, AMD1, DNAH5, SDC2, MAVS, JAK1, DLL1, SS18, P2RX7, PRRC2A, CHRNB4, NDRG1, MAP1LC3B,
MCRIP2, IL33, MED28, IRF1, MNX1, ALDH1A1, DNASE1, DICER1, TWIST1, ASPH, SDC1, CA2, WNT2, AIFM1, MGP, CSAD, AKR1C4, ALDH3A1, SERPINF2, TP63, AKR1C1, CLDN3, ACKR5, IGFBP2, NF2,
CCN1, AMBP, NRP1, ETV4, CX3CR1, SMOX, GSK3B, ANK1, SALL4, ITGAV, PDCD4, SGK1, HSH2D, IRF7, MBL2, PIP, SAT1, NOX1, TBX1, LDLR, XBP1, FSCN1, SMARCA4, NOTCH4, LTC4S,
ANPEP, UGT1A6, KCNQ1, PAOX, IGHV3-30, NEDD9, MCAM, LYVE1, DCT, RAG1, CHI3L1, WIF1, ADO, CLDN5, GLI1, GPRC5A, HLA-DRB1, CDKN1C, ERCC4, AGT, CLPTM1L, GAP43, IARS1, NF1, FMO3,
SRY, CBS, H4C3, H4C2, H4C1, H4C6, H4C5, H4C4, H4C12, H4C11, H4C9, H4C8, H4C15, H4C14, EBF1, S1PR1, CD1D, MAPK9, H4C13, H4C16, STAT2, FOXP2, CA4, SPARC, CD63,
CCL19, GOSR2, CD99, EFNA1, TARS1, TMEM11, PROCR, PPP1R14A, CTSK, TGM1, CXCL13, BMP2, E2F4, DES, TMPRSS4, SELENOS, ITGB3, IRAK1, EFEMP1, HMGCR, ATP12A, CCND3, SEMA3F, ATP4A, SFRP1,
KITLG, RAG2, TPT1, CNGB1, EREG, PLK1, NAAA, ADRA1D, SIGIRR, TBP, AXL, CDC25C, TMPRSS2, HAS1, ROBO1, GNAS, TFE3, KLF10, NOTCH3, TYK2, GHRH, IL16, EZH2, MTAP, TXNRD1,
FGFR4, HRH2, ID1, CYP2D6, HSD11B1, CD74, MALT1, TIRAP, CD6, CALU, BDNF, KRT13, SMARCA2, F12, SAA1, LPL, CD163, PDE4D, LATS2, LTA, NEDD4L, FLT4, JUND, CPM, TICAM2,
AMY2A, ILK, HSPA8, BPIFA2, IL24, PPY, ELAVL1, KLK11, NES, CSH1, CCR8, SEC14L3, NGFR, PPCS, MIB1, XPNPEP2, SLC10A1, FCN2, FSCN2, FURIN, CSH2, PRKN, CAVIN1, NCOA1, C3AR1,
SSTR2, MAPT, MAGEA3, LTBP1, FEN1, PAX8, MARCO, MGAT5, JMJD6, NID1, TUBA1B, CLCN3, GZMA, CALD1, PER1, WNT5A, ALOX15, SERPINB2, PDYN, ACKR1, HNRNPDL, EDN2, NHERF1, MAP4, SLC26A4,
LGALS4, AKT2, IL15, DNAI1, PTPRG, ADCY3, ABCA1, CPA3, PMEL, CEBPD, GFAP, FAM13A, BRMS1, MAP2K3, PDLIM7, S100A12, BLOC1S6, XAGE1B, LALBA, ESM1, FST, TH, NME2, ITGA5, VDR,
ADRB1, ERAS, SLC11A2, PTPRN2, CD27, BRMS1L, CCK, CRH, MST1, XRCC6, AOX1, GDF15, DPYD, PSMC6, TNS1, F9, FSCN3, APAF1, CYP2D7, DIABLO, FMO4, GNA11, CEACAM1, BIRC2, JAG1,
NOTCH2, TUBA1A, HSF4, IFNAR2, SERPINE2, ISG15, ELF3, TRPC6, NFKBIB, RALA, SULT1A3, NANOG, CASP7, FADD, HPX, TAP1, CCL1, LDHA, BIRC7, MAP2, TOP3A, AKR7A3, F5, GNA15, S100A2,
TRH, ATF3, ABO, CDCP1, DPYSL5, ATG7, CDSN, NAMPT, H2AC18, H2AC19, PTPN3, DNMT3A, COL3A1, RBL2, SERPINB6, TXNL1, RAD51, MGST1, PKLR, TCF21, NPR3, ENG, MCM7, TLR8, HDGF,
CST3, SLC5A7, TPSAB1, HBB, IGFBP1, DCK, CHIT1, STAT5A, BBS2, H2AC20, CSNK2A1, IL4R, SLC5A5, GREM1, RPS6KA1, SNAI1, FOLH1, CX3CL1, CD1C, PPP1R12A, CD209, ANG, SLC25A16, ETS1, SI,
HMOX2, ADAM28, VCL, LTBP2, PPP1CA, F10, YBX1, IGFBP6, MECOM, AKR1A1, NPRL2, SUMF2, TLR6, NAT1, SELPLG, UCP2, CD151, RNASE1, LY75, CYP2J2, ALDH1L1, PYCR1, ROMO1, PIK3CG, CYGB,
DNAH11, TFG, SKP1, PNMA2, PLAUR, YY1, NUCLEOLIN, PRL, IL31, VIPR1, TOB1, CCND2, ERCC5, P2RY6, SIX1, GHRL, KLF6, SLC22A20P, MYLK3, LUM, LPAR2, CANX, NAT2, CREBBP, CBL,
IL17RB, TRIM37, NMB, DYNLRB1, POLL, SORD, ATR, SLC17A5, CSTA, MYCN, PLD2, MAOA, EPAS1, PSEN2, DKK3, AGTR1, CD83, CTDSPL, ELF5, GADD45G, NFAT5, S1PR2, CXCR6, CST4, DCUN1D1,
BDKRB2, ETV3, IL17RC, HPD, NR3C2, PAK1, ADCY10, CD38, XRCC3, KRT4, SMO, PLEK, HYKK, CDC25A, ITGB8, MTA1, S100A7, PLTP, ADSL, PF4, CEACAM5, REG3G, YAP1, MS4A2, MAEA,
IL33R, INSR, NOTCH2NLA, GP5, CSF1R, CACNA2D2, ISG20, SLC39A8, CDIPT, ALDH2, GJB6, PGK1, EMILIN1, SERPING1, DKK1, PPIA, FXYD5, GSTM4, HSD17B6, FOXP1, TK1, ARSH, LYN, GRB2, IL17F,
TYR, EHF, MICA, AIRE, WWTR1, FPR1, UNG, CCR4, FCGRT, TNFRSF10B, ADORA2A, TAS1R3, GPI, FYN, PPP2CA, IGF2R, CEBPB, CCNE1, NPPB, LIF, APLNR, PDGFA, AZU1, TPX2, TNFSF4,
RPS6KA5, F2RL3, MYO18B, RAC2, FGFR3, CCN4, IRS1, ITGB1, SRF, NDUFC2, E2F1, CXADR, PRB3, CALCRL, SQSTM1, PPP2R2A, ITGA3, CPA4, ADGRF5, MIR146A, PPP1CB, HSPA1A, MIR145, GNGT2, RACK1,
BLMH, CNN1, EPB41, CLCN2, TIAM1, SPG7, CPB1, ZEB2, TRPC7, DLEC1, GBA1, ATOH1, DUSP6, ADORA3, IFNL2, PYGM, POLI, PHC2, CD24, RRM2, ITGB7, ANKRD11, ANXA4, CXCL16, LGALS9,
FMO1, PER2, EEF2, RIC8B, ANXA7, NPTXR, GADD45B, SSX1, BMP7, ERN1, HES5, RAB3D, PREP, SOX9, FCN1, RPS6, NPC2, SULT2B1, SLC6A7, GYPC, ICAM2, BCKDHB, TRPM8, IDH2, MARK2,
ALDH1A3, MMP25, PGM3, AXIN1, EGLN2, RECK, GLRX, WNT3A, SDF4, BAP1, EPO, BOC, ATIC, PKN1, ALDH1A2, CPN1, PTER, HLA-DPB1, ZFYVE9, SEMA4A, CXCL6, STRA6, LEPR, SMPD3, MAGEA1,
DVL3, PRLR, TPSD1, TBX4, PLA2G2D, TSKU, TIMP4, ABI3BP, ABHD14A, MRE11, PANX1, ID2, NOG, SFN, HRH4, ST3GAL3, AQP2, SPRY2, ENPP2, BRCA2, IL17C, RICTOR, SERPIND1, AMFR, GLI2,
ITGA9, PYGL, FBN2, DEFB106B, CYLD, ICAM3, CBR3, S1PR3, RBMS1, HDAC3, FLT3, CYSLTR1, HDAC6, GYPA, CDKN2B, IRF6, ANOS1, PPP1CC, PLA2G5, LAYN, LPA, DUSP1, SHE, SOX18, SAA2,
ARNT, HAND2, FUT3, CILK1, HK2, HK1, DYRK1A, MC1R, SERPINA5, PYGB, CDA, ELP1, ATF4, GATA5, NPY1R, LAMP2, TGFBR3, BMPR1A, FBLL1, THBS2, CUL1, TRPC1, NME3, DDAH1, TFPI2,
VIL1, HSP90B1, IL11, CXCL3, DNAH9, TMSB10, CD22, TPM1, GC, IGFBP5, LTBP3, FMO5, NSD3, IL12B, PCYT1B, CYBB, SOCS1, FBL, RGMB, POLD4, HBD, PON1, TACR3, ITK, CASR,
RASSF5, SCN10A, DSP, CSN3, PTN, COPB2, PPARD, XPNPEP1, DLL4, IGFBP7, SERPINA2, ADCY6, UTS2, LMNTD1, GSTCD, STAT4, CDH11, DHDH, TLCD3A, PLA2G6, NME1, CA5BP1, P4HB, GCDH, SIM2,
AK6, GUCY2D, ADAM9, STAB2, SMPD2, PLK4, IL23A, MIR31, RCVRN, DPEP1, CFH, DCLK3, SULF1, UBA52, CYP2C9, LCT, FSTL1, ADORA2B, CASP4, CTSE, TAT, CES1, CISH, UBE2K, C1QBP,
GATA4, DEFB106A, ARHGDIB, ANXA11, RRBP1, EBF3, ARRB2, CDC25B, PPEF1, SEZ6L, FUT2, PPP4C, MX2, SLC26A9, HSPG2, IGLV2-8, PCYT1A, WAPL, MFGE8, HLA-DMA, NME4, RBPJ, MTHFR, MYH11, APEH,
MAPKAPK2, BNIP3, CHPT1, CD33, APCS, PPP6C, STX2, CD7, SEMA3A, PROC, UBE2S, NEUROG1, CFP, DMTF1, XRCC5, ASAH1, IL7R, SLC29A1, CAPS, TPSG1, PDE4B, PCSK7, RELB, DHRS2, HIC1,
KRTAP1-3, IL2RG, HSPB1, MED17, POSTN, ARHGEF12, STING1, CEPT1, GNAT3, SRI, PPP3CB, CHAT, SP3, RARA, ARSA, ALOX12, AGO2, LIMD1, MCM2, FBXL19, PDE7A, S100A11, PCCA, CASP6, LATS1,
CCDC6, ADAM12, KRTAP1-1, AURKB, CDO1, VEGFB, GLUL, PPP2CB, ITLN2, YME1L1, SOX4, FZD1, CLEC10A, CCL4L1, RAP2B, RGS17, HOXB3, ALCAM, LCMT2, ARRB1, ROCK2, PTS, CD200R1, PLCB2, TIA1,
ARL14, EIF3A, THEM4, RALB, DLK1, TFAP2A, IRAK2, MERTK, ECT2, CKB, S100B, PDC, DAB2, GFI1, SPAG6, CALB1, GGT5, TRPM5, ZFYVE21, TEK, PYY, MAD2L2, HPN, NRG1, NFIX,
NCR1, GCAT, TLE5, RPSA, KMT2A, MRPS7, CSF2RA, GNAQ, GAL, ABCC4, FUT8, SLC15A2, PLCG1, SLC6A4, ARHGDIA, CLC, TCHH, PDXK, BRD4, AHSG, EIF5A, PDE1C, PEBP1, PLOD1, LAMC2,
ACLY, DLC1, CTSA, MMP11, LYPD3, NFIB, FZD2, IL6R, RHOB, ATF6, GSAP, NDST1, CHFR, NFKB1, TOP2B, NEDD4, STIM1, VIM, CCDC59, RNASEL, NFU1, GLCE, TNFRSF6B, AP2M1, LPAR1,
CD58, EPOR, NMU, RARG, PPP5C, COL4A3, CFB, IREB2, MFAP5, KIT, DDIT4, FNDC3A, IPO13, IL18R1, ARMC9, DROSHA, TNFRSF25, KCNMA1, ADM2, SPRED1, CYBA, TLR10, CLEC7A, MTDH, PPP3CC,
RAB1B, IFIT1, PLA2G7, MNT, C4A, IFNA17, NFIC, THOP1, IFIH1, LEF1, KLK8, MDH1, VASP, SAR1A, RARRES1, IRAK4, NDUFAB1, PML, NME1-NME2, AURKA, NOCT, IL22RA1, DNAI2, AFF2, ARF3,
BCL6, SLC35F2, USF3, ATXN7L2, ATP6AP1, MBOAT2, DDC, FCN3, ZCCHC7, ID3, ADCYAP1, TM4SF1, COTL1, BTK, SH2D1A, PRDX3, CD200, ABCC2, C12orf57, KLHL27, INA, SPINK1, PDS5B, FGF4, DPT,
MAML2, INPP5D, IL17RA, HTATIP2, PRKD3, HDAC8, MMP16, PNMA1, PDIA3, ROBO2, PSMB6, SERPINB5, MIR98, NCF4, SFTA3, CFLAR, DDAH2, EPB41L3, HOXD3, MAP2K4, CACNA1G, POLDIP3, HAS2, ARHGEF1, NDUFS4,
ST3GAL4, MMUT, HOXB7, FCGR1A, NPM1, RAMP2, AKAP12, CTF1, RLN1, HINT1, PTPRJ, ALOX15B, SLC15A4, GCNT2, FRZB, PTPN13, NTF3, SMAD9, ARHGAP35, GLYAT, DDX19B, MADCAM1, APC, TSC22D3, CORT,
DEFB103B, AIMP2, MSR1, SOX17, ELMOD2, TES, HMBS, BEST2, IQGAP1, UBAP1, TRPC4, CFD, CWC15, TNFSF13B, HYAL1, DEFB103A, PTPRT, TPM3, CNGA3, EMILIN2, BPIFB4, SIGLEC8, GAS6, AXIN2, S100A5,
PNPLA2, UBC, KLF5, PALM2AKAP2, TMEM87A, ANKRD45, ZFAND4, FAM156A, CCDC148, FRMD8, ZNF322, MAX, C1QTNF7, ZNF322P1, CCDC137, EPHB4, CASP2, SERTAD3, S100P, JAK3, LOXL2, CDIP1, CCL4L2, ASNS, FCGBP,
KLRK1, BAG1, CPA6, LCN1, MMP28, ADPGK, UBB, EEF1A1, PINX1, PRKD1, PDE1A, FKBP4, IL9R, NECTIN4, CHRFAM7A, AP1AR, MPLKIP, FGF19, UCK1, SUCLG2, PPIF, FGD1, CSF1, LACTB, CPE,
KCNA5, NUMB, LGR5, MDH2, UCKL1, AMPH, SUOX, SELENBP1, CLEC6A, SULT1A2, PPT1, NAA50, GP2, ABCG1, EGLN3, USF2, YARS1, GJA5, PCDH11Y, GPR135, TRAF3, SULF2, MIR210, PFKM, MTA2,
THBS3, CLU, CA6, CEBPG, BTC, PDGFC, GJB2, TST, NKRF, ZNF875, STK3, SERPINB8, BANF1, BTG2, PTMS, HOXB9, CHST3, HOXA1, RHO, SRR, CA1, TRIM29, NR1D2, ZNF354B, PPP3CA,
SPTA1, WNT7A, MMP15, PRDX2, MAP3K5, UBE2H, CASP10, RPAP2, CXCR5, RALBP1, MARK3, TNNI3, FOLR1, ARG2, KIF14, AHRR, CENPW, FOXP4, GLI3, WFIKKN1, ANGPTL1, IMMT, IRAG2, PRSS21, HADHA,
CRK, FOXA3, PCDH11X, HNF1B, UBA7, NPC1, BAD, TPH1, CYP4V2, ERVW-1, ADCY8, ARSB, MIR93, MAP4K5, NFIA, TMEFF2, AASDHPPT, STOM, PTTG1, MSH3, LAMP3, RIPK4, COMT, FER, MSRA,
EFEMP2, HMGA1, IFITM3, HARS1, ADORA1, IRS2, SSX2, HAS3, GDNF, TJP2, RORA, LDHB, MT2A, HLA-E, IFNA6, PIAS3, PRMT5, NMBR, CDC20B, WNT2B, TYROBP, BPIFB3, RIPK1, SFTA2, PRP4K,
SSX4, SSX4B, CALCR, MRI1, LDHC, LRP2, TTPA, OLFM4, RFC1, LRRC3B, UGT2B17, RASSF8, VHL, FLNA, KCNK7, BHLHE40, ADCY7, UCK2, CCNB2, UPK3A, HCK, LARGE1, TLK1, E2F3, ELP2,
TAGLN2, DHRS4, EBAG9, PON3, BRAF, EFS, KDM1A, CCNE2, TGFBI, BUD23, PPP2R1A, TCF3, PHB2, MIR133B, RAD9A, SPHK2, G6PC1, BCL3, PBK, CCL25, OPRM1, SEMA7A, SERPINB3, PRNP, HAT1,
PAX3, ORM1, PARP14, TTN, KL, DNAJC5, UHRF1, ZNF423, FERMT1, SNED1, EEA1, FZD6, RASA1, TADA1, ATF1, H2BC7, H2BC4, SIX5, GPR32, CD5L, PHGDH, PTGDR, JUNB, IGLV3-9, FGR,
ABCD2, SNAI2, NOTO, SLC7A5, ARMC3, YPEL4, ABCA10, COPS5, ASRGL1, NTSR1, GREM2, HOPX, IL13RA2, SCGB2A1, RPIA, PAX6, DVL1, PRSS30P, GMNN, PTPN1, CLIC3, ANXA3, LGALS8, CAST, UGT2B4,
TXNL4B, NEIL2, MFAP4, MED27, CLEC1B, CYP2C19, TMC6, UMPS, ATP11A, TMSB4X, DNAJB1, SPINT2, CIITA, MYB, ASS1, LMNA, TRPC3, JAG2, OAZ1, ZKSCAN7, ABCE1, CTCF, MGAT4C, DEFB104B, APPL1,
FBXW7, PPM1D, MSH6, WDCP, MUC20, GGCT, OSMR, BCAR1, CD47, TERF1, STK4, TNNT2, RAPGEF3, CSAG3, CSAG2, PGLYRP1, CBR1, CENPE, MAF, CEACAM8, H2BC26, NFYA, H2BC18, AVPR2, PARP2,
SERPINB9, FXYD1, LY6K, H2BC9, PPP2R5B, HTR1E, RAB38, PSG9, GORASP1, H2BC5, IL25, DUOXA1, COLQ, DNPH1, MRTFA, CPA2, EIF4G1, BBC3, CA3, GCNT1, TNFRSF10A, PPARGC1B, IFNA21, PCBP4, IDUA,
PDE2A, MACROH2A1, HOXB6, TCF4, ATF2, CRYAB, CIP2A, PARG, CCNO, STK26, OVCA2, MAOB, CH25H, EIF2S1, H2BC1, ZNF77, PIR, CLEC3B, WFDC2, CATSPERZ, CDC50B, UCHL1, PGC, PHB1, ADAM10,
NTN1, CD81, FAT4, CFL1, CNGA1, NFATC3, ATP2A2, NLRC4, DCTD, CTHRC1, CTCFL, PON2, SPAM1, LAMA5, CPA1, ALYREF, CNOT2, GPR68, MAGEA4, CKM, MDC1, TMED3, HOXD9, HEXA, ADCY9,
MANEA, MMP17, XPNPEP3, KCNE3, SLC5A8, DAXX, MUTYH, THRB, HLA-G, GLA, RER1, TXNIP, EEF1A1P6, GHR, CSK, CLEC2B, NFKBIZ, RORC, MPG, SIRPA, SLC29A2, CKAP4, FOXG1, TNKS, DNAAF11,
MALL, IFITM2, ALLC, RHD, GLP1R, HOXA9, MUC17, KRT15, NLRP12, NONO, PDCL, CDT1, TNFRSF18, PNMT, CLEC3A, IL20RA, S100A10, MT1G, SHC1, STMN1, SP6, ATXN3L, LRP5, MMP19, APOLD1,
MUC12, CASS4, PPP3R1, GDA, FBXL2, PTPRM, PGD, DAG1, CDC6, CNR1, VANGL1, CYP26A1, SLC35D2, SEMA3C, LGALS7B, RXRA, ITPR3, SLC6A11, SERPINA6, KRT10, KIR2DL2, CYP26B1, ACOT13, MAPK1, HSP90AB1,
KCNK6, KRT3, FBLIM1, PAX2, ING4, NPAT, LIPG, FKBP5, JUP, AKT3, WASHC2C, ADRA2B, NRP2, HSD17B1P1, BEX1, GSTZ1, CMSS1, IDH1, SPOCK2, GDF11, INTS14, DUT, FBXL20, CD109, LIG3,
ACTA2, CPEB1, MYOD1, TFAM, SDHA, CLPTM1, MIRLET7C, DSC3, RGS11, CORO1A, TOLLIP, FOXN1, NT5C, KCNK2, PFKFB3, PRODH, CDHR3, PITX1, ANKRD18A, SEMA4B, C21orf58, UQCRFS1, ADK, KIRREL2, SOS1,
IL1R2, DSG3, RGMA, PLIN2, GLO1, STAG2, SIRT2, PLA2R1, NBPF1, SLC30A1, LRBA, ITGA2B, STYK1, SCNN1D, PCNT, NLE1, SPMIP6, FAU, HSPA9, IFT122, TRIM39-RPP21, RFC2, KEL, LMO3, CD274,
WNT5B, IFIT2, ORAI1, BLVRB, BGLAP, CAPN13, ITGA1, ACR, ITLN1, PTK2, MFAP2, ME3, EFNB2, BRD2, TSPAN8, GALNT16, PER3, SLC4A1AP, BRD3, REEP5, NPB, KLK7, DNM1, ITGA11, P2RX4,
MIR186, TOP2A, PRMT2, GRHL2, FAXDC2, ART1, CCKBR, SLC6A1, PANX3, CKMT2, TUSC2, HABP2, POLR2A, PADI4, SASH1, CPVL, PSMA7, AREL1, ENPEP, TRIB2, PIK3CB, GPC3, BLVRA, MIR203A, TNFSF9,
GNLY, M6PR, ADAM19, GLRX3, FNIP1, PRKCA, GATA2, UGT2B10, MIR183, RASSF2, PARP9, HTR3A, DLX5, TSG101, SMARCB1, NR4A1, AKR7A2, MUCL3, SECISBP2L, SLC35E3, CDK10, PCTP, RAB27A, IL19, ABHD2,
USF1, FBXW11, DHPS, GUCY2F, HEY1, USP7, ADSS2, VDAC1, MUC19, H2AC12, LORICRIN, IAPP, FAT1, MUC13, GPAT3, C5, MMEL1, GCNT3, LRSAM1, SOX11, ADAM15, NFE2, RAD50, PRMT1, TIE1,
BLOC1S4, ADIPOR1, MYL6, DNM1L, SIX2, FECH, REV3L, FGF18, SLC38A4, SULT2A1, ARL6IP5, CPSF4, PID1, TWIST2, ITPR1, NRF1, PKD1, H2AC11, DRC4, PLN, PBRM1, LAMA4, CYP2C18, WDFY2, WDR20,
RBM47, PROX1, TNFRSF11B, PCDH10, CKLF, ITGAD, ATP6V0A1, APOB, TRAC, MYOG, MMD2, ITGA6, STC1, PDE4C, WNT1, KLRG1, FPR3, NDUFA9, CHST14, SKA1, FOXO3, SUV39H1, DUOXA2, RBM8A, PGM1,
C1QTNF5, UGT2B7, ITIH4, AMACR, RBM6, MIRLET7E, HNRNPA3, DOK3, ABLIM3, TNFRSF12A, SIK1, OASL, TRPM7, B4GALNT2, C1S, CHRM2, HNRNPA1, EMP1, NEU2, NPSR1, FYB1, CUX1, GZMM, DR1, TNS4,
NFYB, CXCL17, C16orf89, MIR100, DRAM1, P2RY11, IL20RB, PPAN-P2RY11, IL13RA1, SLC40A1, TNFRSF14, SEC62, HTR4, LAMC1, ASB8, FCGR2A, NKX2-8, PRAMEF6, IGBP1, VANGL2, EEF1A2, PRSS1, BCO1, MCM4, P2RX3,
EIF5A2, KLK15, KIF22, GLS2, UPK3B, CHEK2, LPIN2, TRIM24, SPI1, GALNT6, BMP6, SKIC2, GHSR, PLCB3, BPIFB1, KAT2B, RPL39, PTGR2, GIT1, CHL1, SPAG17, CDK20, SIAH2, CAVIN3, SRMS,
MASP2, CLDN6, TRIM44, GLS, CGB3, NDUFA5, SPRR2B, ITSN1, CDH6, IL21, CGB8, CDH10, FILIP1L, HDGFL3, ARID1A, DACH1, PROK2, HECW1, GOPC, PIGA, FAT3, HRH3, CERS5, IL31RA, GNB1L,
SLC11A1, NLRP6, NUDT1, COBLL1, CARTPT, BUB1, LHX2, LIMK2, C1R, SLC3A2, GAS1, CDX1, IL7, MAPK13, ANGPTL4, SESN2, RNH1, ICOSLG, AKR1C2, ACTA1, MIRLET7B, SNRPD2, RHAG, HMX2, GJA4,
IFIT5, EPRS1, TGFA, PRIMA1, CSMD3, EPHA1, PRDX4, SPAG9, ACTN4, DSC2, CLDN10, FKBP10, GPR65, POU6F1, CCDC38, GPR4, GRHL1, NKIRAS1, HGFAC, GPANK1, GCSH, CES2, PODXL, LAMB3, TRADD,
GCH1, MMAA, VAV2, CUL5, PLD1, XCL1, CMKLR1, PSPH, ADCY5, MIR221, SNHG12, TRPV3, SGPL1, SP100, GATAD2B, MATK, PRMT3, WIPF2, RPS27A, KAZALD1, PSMD2, RAMP3, APEX1, SCGB2A2, SSTR5,
DHRS9, SLC1A5, AK2, RFX1, PLD5, NDUFS3, OAT, OPCML, EPHA3, HSPBP1, CAMTA1, CRMP1, GSTT2B, OR4K5, CARMIL3, KRT17, ROBO4, CHMP3, GCNT4, SEMA5A, MST1R, SDC4, ACY3, CDS2, PTBP1,
ADAMTS14, AKAP13, ZC3H12D, CAND2, RSPO2, H2AC14, H2AC7, SLC4A2, BUB1B, UPF1, XAF1, NOX5, H2AJ, CS, TLCD2, BANF2, SCGB1C1, MIXL1, HOXA4, NOL3, MLN, ST14, MACROH2A2, CLPP, HYOU1,
BEX2, MTUS1, VIPR2, HLA-DRB4, NAGA, ADCY1, P2RX2, RAP1A, DLX4, GDF10, ENTPD1, HDAC4, KCNRG, H2AC17, DGCR8, H2AB1, H2AB2, SAMD3, H2AZ2, ZNF35, SCD, DAND5, CRTC1, ALPI, EIF3E,
U2SURP, SRXN1, ADCY4, CRKL, CYP3A5, CLEC4M, ANKRD13C-DT, PLOD2, DNAH7, DCUN1D5, UBXN7, GNPDA1, PEBP4, OAS1, MIR223, XRCC2, LSS, NBPF10, COMMD1, IBSP, NCOA4, PEPD, IVNS1ABP, UTS2R, GTSE1,
INHBA, BCL10, SH3BP5, LGALS3BP, DIXDC1, H2AC8, H2AC4, GGT6, SELENOF, ABCB4, PMEPA1, CGB7, VPS25, LPAR4, FLOT1, NDUFB11, EIF1B, FOXQ1, GPC5, CMC2, PLA2G15, ASXL1, UGT2B15, GANC, EP300
